GO term: histone H1-4K34 acetyltransferase activity
Species: Sus scrofa
Database: Gene Ontology annotations
Description: Catalysis of the reaction: acetyl-CoA + histone H1-4 L-lysine (position 34) = CoA + histone H1-4 N6-acetyl-L-lysine (position 34).
Identifier: GO:0140187
Parent terms: is a histone H1 acetyltransferase activity
Aspect: molecular function
Evidence codes: IEA electronic annotation

Genes annotated directly (1):
- KAT2A (lysine acetyltransferase 2A): enables, IEA
